retroviral
Homo sapiens, Harmonizome dataset GeneRIF Biological Term Annotations

Set type: biological term
Association: gene-biological term associations from literature-supported statements describing functions of genes
Measurement: association by literature curation

Genes (70):
BST2, APOBEC3F, CTAG1B, DLL4, LDLR, MUC1, CAV2, MET, SAMHD1, PDCD6IP, CDKN2A, PRODH, HES6, MID1, TRIM21, ITGAV, LDLRAP1, ERCC3, MGMT, TAB2, CYREN, BCL2L1, ERVW-1, MSN, ACVRL1,
PRKDC, PC, NBN, NUP98, SLC1A4, TSG101, HLA-DQB1, ERCC2, SQSTM1, TLR4, CSF2, SLC20A2, NEDD4, HLA-C, HGF, MRE11, DLK1, APOBEC3G, TP53, MAPK1, TRIM5, IGF2BP1, ATM, ABCB1, XRCC5,
NFKB1, GMNN, AIFM2, CD14, SLC1A5, MNDA, NAIP, HOXA9, RAD18, SLC20A1, APOBEC3A, TLR3, MTDH, DAXX, CDK8, PRKACA, DCLRE1C, APOBEC3H, IL1B, MARCO
